Organism: Homo sapiens
Source: Harmonizome dataset GO Biological Process Annotations 2025
Set type: biological process
Association: gene-biological process associations from curated gene annotations
Measurement: association by literature curation

Genes (12):
A1CF, AICDA, APOBEC1, APOBEC2, APOBEC3A_B, APOBEC3B, APOBEC3C, APOBEC3D, APOBEC3F, APOBEC3G, APOBEC3H, RBM47

Set: cytidine to uridine editing
The conversion of a cytosine residue to uridine in an RNA molecule by deamination. (Gene Ontology, GO_0016554)
Link: http://amigo.geneontology.org/amigo/term/GO:0016554
